Fibrochondrocyte, Meniscus
Homo sapiens, CellMarker 2.0

Papers: Single-cell RNA-seq analysis identifies meniscus progenitors and reveals the progression of meniscus degeneration. Annals of the rheumatic diseases 2019 (PMID 31871141)
Tissue: Meniscus
Condition: normal

Marker genes (3):
- COL3A1 (collagen type III alpha 1 chain): experiment (PMID 31871141)
- COL6A1 (collagen type VI alpha 1 chain): experiment (PMID 31871141)
- COL1A1 (collagen type I alpha 1 chain): experiment (PMID 31871141)
